Regulator (lncRNA or gene): CCL18 (C-C motif chemokine ligand 18)
Species: Homo sapiens
Database: LncTarD

Positively regulated targets (1):
- UCA1 (urothelial cancer associated 1): Osteosarcoma, cell proliferation(+);cell migration(+); PMID 30426155
